riboflavin binding
Rattus norvegicus, Gene Ontology annotations

Binding to riboflavin.

Identifier: GO:1902444
Parent terms: is a anion binding; is a heterocyclic compound binding
Aspect: molecular function
Evidence codes: IBA biological aspect of ancestor; ISO sequence orthology

Genes annotated directly (1):
- Rtbdn (retbindin): enables, IBA; ISO
